microRNA set: regulation of fat cell differentiation (GO:0045598)
Species: Sus scrofa
Database: miEAA, GO Annotations mature

microRNAs (1):
ssc-miR-181a
